Organism: Homo sapiens
Source: Harmonizome dataset GeneRIF Biological Term Annotations
Set type: biological term
Association: gene-biological term associations from literature-supported statements describing functions of genes
Measurement: association by literature curation

Genes (271):
ABCA1, ABCA7, ABCB1, ABCC4, ABCC8, ABCG2, ABRA, ACE, ACP3, ACTN1, ADAP1, ADCYAP1, ADH4, AGO2, AGT, AIPL1, AKT1S1, ALS2, AMY1A, ANKK1, ANXA7, APEX1, APOE, APP, AR,
AS3MT, ATP1A2, ATP2C1, AZIN1, BAG1, BCL2L2, BDNF, BIRC2, BIRC3, BIRC7, BRIP1, CA9, CACNA1A, CAP1, CAPRIN2, CCNB1IP1, CCND1, CD28, CD40LG, CD80, CD86, CDC42, CDK6, CDKN1A, CDKN1B,
CDKN1C, CEBPB, CFL1, CFTR, CHRNA5, COMP, COMT, CPB2, CRLF3, CRP, CSE1L, CSMD1, CSNK2A1, CTNNB1, CUL3, CXCL12, CYBB, CYP26A1, DDR2, DDX17, DDX5, DICER1, DISC1, DLC1, DRD2,
DRD3, DRD4, DSCAM, DSCAML1, DYNC1H1, EGFR, ELK1, ELN, EPB41, ERAP1, ERAP2, ERRFI1, ESR1, F8, FASN, FERMT3, FGA, FMR1, FOXO3, GAD1, GAD2, GADD45G, GAPDH, GH1, GJA1,
GLMP, GNAS, GRID1, GRIN2B, GRM5, GSK3B, GSTM1, GSTP1, GTF2I, GTF2IRD1, GTF2IRD2, HDAC3, HFE, HNF1B, HSD3B2, HSF1, HSPA8, HSPB1, HSPB8, IER2, IL10, IL18, IL6, ING2, INSL3,
ISG15, ITGB2, JAK2, KCNJ11, KCNJ3, KHSRP, KIF11, KPNA1, LBP, LETMD1, MAN1A1, MAOA, MAPT, MDM2, MEN1, MIR145, MIR181C, MIR429, MSX1, MTDH, MTHFR, MTOR, MTR, MUC1, MUSK,
MYB, MYD88, MYO6, MZB1, NCOR1, NF1, NFATC2, NFE2L1, NFE2L2, NFKB1, NGB, NLGN3, NLGN4X, NME1, NOS1, NOS3, NOTCH1, NR1D1, NR1I2, NR3C1, NR3C2, NRGN, NTRK2, NTS, NUCLEOLIN,
OAZ1, ODC1, OPA1, OPRM1, OXTR, P2RX1, PCBD1, PCNA, PECAM1, PLAUR, PLCB1, PLCG1, PLD1, PLG, PML, POLK, POLR2A, POMC, POU1F1, PPARG, PRAG1, PRKACA, PRKDC, PRNP, PROP1,
PRSS1, PRSS3P2, PSEN1, PTGS1, PTK2, PTMA, PTPN5, RAC2, RAD51C, RBBP6, RBBP8, RECQL4, REN, RHOA, RIPK1, RND2, RNF14, RPA4, RPS27, RPS6KB1, RUVBL1, S100A6, SCNN1G, SHANK1, SHANK3,
SHC1, SIRT1, SIRT3, SLC18A2, SLC22A12, SLC25A31, SLC5A5, SLC6A3, SLC6A4, SLC9A1, SLCO1C1, SLPI, SMAD7, SOCS2, SORT1, SOX2, SP1, SPO11, SPP1, SRPX2, STARD5, STAT5A, STAT6, TAB3, TAF1C,
TAL1, TARBP2, TARDBP, TF, TFG, TGFB1, TLR4, TP53, TRPM6, TSHR, UBE3A, UBTF, UCP3, VDR, WDR72, WWC1, WWP2, ZC3H12A, ZNF268, ZNF674, ZNF804A

Gene list: functioning
